Set: B cell proliferation
Species: Homo sapiens
Database: Harmonizome dataset GO Biological Process Annotations 2023
Description: The expansion of a B cell population by cell division. Follows B cell activation. (Gene Ontology, GO_0042100)
Link: http://amigo.geneontology.org/amigo/term/GO_0042100
Set type: biological process
Association: gene-biological process associations from curated gene annotations
Measurement: association by literature curation

Genes (32):
BCL2, CD180, CD19, CD40, CD40LG, CD70, CD79A, CR2, CTPS1, GAPT, HSPD1, IFNA1, IFNA10, IFNA14, IFNA16, IFNA17, IFNA2, IFNA21, IFNA4, IFNA5, IFNA6, IFNA7, IFNA8, IFNB1, IFNE,
IFNK, IFNW1, IL10, MEF2C, MS4A1, PTPRC, RASGRP1
